Phenotype: mesodermal cell migration
Species: Danio rerio
Database: ZFIN single-gene phenotypes, by affected structure or process
Description: The orderly movement of mesodermal cells from one site to another.
Identifier: GO:0008078
Synonyms: mesoderm cell migration
Parent terms: is a ameboidal-type cell migration
Child terms with annotated genes: mesoderm migration involved in gastrulation (2)
Aspect: biological process

Genes whose perturbation gives this phenotype (14):
- hand2 (heart and neural crest derivatives expressed 2): (disrupted) hand2<c99/c99>; pd24Tg ZDB-PUB-100719-51; (disrupted) hand2<c99/c99> ZDB-PUB-100719-51
- nhsl1b (NHS-like 1b): (decreased rate) uaa6Tg + MO2-nhsl1b (AB) ZDB-PUB-250303-9
- spaw (southpaw): (disrupted) pd24Tg + MO1-spaw ZDB-PUB-100719-51
- apela (apelin receptor early endogenous ligand): (decreased process quality) apela<a142/a142> ZDB-PUB-171110-5; (decreased process quality) apela<a141/a141>; cz3331Tg ZDB-PUB-171110-5; (decreased process quality) apela<a141/a141> ZDB-PUB-171110-5; 1 more
- tll1 (tolloid-like 1): (disrupted) tll1<tc263a/+>; c161Tg ZDB-PUB-110603-16
- wnt11f2 (wnt 11, family member 2): (persistence) wnt11f2<tx226/tx226> ZDB-PUB-080826-15; (decreased rate) wnt11f2<tx226/tx226> ZDB-PUB-080826-15
- s1pr1 (sphingosine-1-phosphate receptor 1): (decreased rate) WT + MO1-s1pr1 ZDB-PUB-080826-15
- gpc4 (glypican 4): (delayed) gpc4<fr6/+>; c161Tg ZDB-PUB-110603-16
- tbx16 (T-box transcription factor 16): (disrupted) WT + MO1-tbx16 + MO2-tbx16 ZDB-PUB-110503-11
- msgn1 (mesogenin 1): (decreased occurrence) WT + MO1-msgn1 ZDB-PUB-121205-42
- sox32 (SRY-box transcription factor 32): (delayed) WT + MO1-sox32 ZDB-PUB-110713-14
- lamb1a (laminin subunit beta 1a): (disrupted) lamb1a<s804/s804>; pd24Tg ZDB-PUB-100719-51
- s1pr2 (sphingosine-1-phosphate receptor 2): (increased rate) WT + MO1-s1pr2 ZDB-PUB-080826-15
- apln (apelin): (disrupted) WT + MO1-apln ZDB-PUB-070310-8

Further genes annotated to more specific terms (1):
- cthrc1a (collagen triple helix repeat containing 1a)
